Organism: Caenorhabditis elegans
Source: Alliance of Genome Resources disease annotations
Evidence codes: IEA electronic annotation

Associated genes (1):
- egl-15 (Myoblast growth factor receptor egl-15;receptor protein-tyrosine kinase): implicated via orthology, IEA based on FGFR1 (Hsa)

Disease: hypogonadotropic hypogonadism 2 with or without anosmia
A hypogonadotropic hypogonadism that has material basis in heterozygous mutation in the FGFR1 gene on chromosome 8p11, sometimes in association with mutation in other genes.
Identifier: DOID:0090083
Synonyms: HH2; KAL2; Kallmann syndrome 2
Parent terms: is a autosomal dominant disease; is a hypogonadotropic hypogonadism; is a Kallmann syndrome
